Organism: Homo sapiens
Source: Rat Genome Database disease ontology annotations
Evidence codes: IAGP association of genotype and phenotype

Genes annotated directly (1):
- CNNM4 (cyclin and CBS domain divalent metal cation transport mediator 4): IAGP from ClinVar; IAGP from OMIM; IAGP from ClinVar PMID:19200525; 2 more

Disease: Jalili syndrome
A syndrome characterized by amelogenesis imperfecta and cone-rod retinal dystrophy that has material basis in homozygous or compound heterozygous mutation in CNNM4 on chromosome 2q11.2.
Identifier: DOID:0111404
Synonyms: cone rod dystrophy-amelogenesis imperfecta; cone rod dystrophy-amelogenesis imperfecta syndrome; cone-rod dystrophy and amelogenesis imperfecta
Parent terms: is a cone-rod dystrophy; is a autosomal recessive disease; is a retinitis pigmentosa; is a amelogenesis imperfecta; is a syndrome
